Gene set: stem (part 2 of 2)
Species: Homo sapiens
Database: Harmonizome dataset TISSUES Text-mining Tissue Protein Expression Evidence Scores
Description: The main trunk of a plant; specifically: a primary plant axis that develops buds and shoots instead of roots. (BRENDA Tissue and Enzyme Source Ontology, BTO_0001300)
Set type: tissue
Association: protein-tissue associations from automated text-mining of biomedical literature
Measurement: association by text-mining

Genes, continued:
PTGES, CST4, UBD, SIGLEC10, ANXA3, SDCBP, OPN1MW2, IL17A, MISP, IGSF9, FGD4, CADM1, GLE1, DDR2, SPSB1, ROBO2, WNT10A, ITGB2, PALM3, MAPRE3, CADM3, NCR3, SPRY1, DDIT3, CYGB,
RLBP1, CHKB, ZHX2, SBK1, HES5, VAX1, ADSL, A1BG, NOL3, NUP188, SLC6A15, DPYSL3, WFDC13, RPS16, ESYT1, PANX3, ARF4, MAP2K4, SLC26A2, YJU2B, FCN3, TNPO2, H3C6, H3C3, H3C10,
H3C1, C1orf174, EIF5A, KRT6A, GLUD1, PLAC8, APLF, ABT1, SECISBP2, UXS1, SLC71A2, TECR, FAU, MUSTN1, CAD, CCDC34, ARF6, ZNF347, GLUD2, TRIM25, CASD1, RPL34, CIRBP, ASPG, CDK5R1,
MAT1A, MAPK6, HLA-DRA, PLCH2, CYP20A1, UGGT1, BBOX1, PKP2, CWC15, PIKFYVE, STPG1, POC1A, RPS15A, IQCH, GCM2, MYCL, SS18L1, ECD, PTDSS1, DBI, TMEM102, ME2, ATAD2, NACAD, XPR1,
FAM107A, IDI2, POLR3GL, MARCHF2, CUTC, NLRC3, POLR2A, RAPGEF5, LRRC38, ARHGAP21, NME3, NME4, PDCD7, ACSM3, SLK, MAB21L1, C1D, CPM, PIGP, VPS36, POLE, SLC15A4, TFAP2A, PSD3, SMOX,
POLN, PRR14, DCTN2, RHOC, GRID1, GMDS, SF3B2, STK16, IFI44L, BARD1, FPGS, AHR, ENTREP3, CTRL, KIFC3, DUSP12, NSUN2, LYST, RAB20, XPC, CTU2, ZNF174, ACAT2, ARF5, CLPTM1,
HIVEP2, GNA12, CCNB1, ORM2, DUSP11, CHMP2A, RAD52, ME3, OPRPN, SERPINB8, PRSS21, RGS2, GATA4, RPL9, DSG1, SLC6A14, MT2A, IGLV9-49, DNM1L, SLC35B4, SIRT4, SLC35A2, RYR2, DSC2, NPDC1,
RBMS2, NALF2, BCAS2, DDB1, SHMT2, PEBP4, OPN1MW, AGK, GOT1L1, RHOV, PHLPP1, DUSP8, CRPPA, TPD52L1, DDX19B, ZNF318, ARAF, OMA1, UBE2D4, UBE2I, COPS2, OLR1, ZBTB25, H3C7, H3C8,
H3C4, H3C12, H3C11, H3C2, RPL10, NACA, INTU, TUBE1, GCDH, SDSL, SLC2A5, PCBP4, RAB2A, UBE2E1, ACOT7, HSPE1, UBE2T, SAFB, EIF5A2, NEDD8, RPS3A, TST, IGLV2-8, EXTL3, NANOG,
ACSL1, MAP2K1, ATP6V0B, UBE2E3, RASD1, HMGCS1, SACK1H, KREMEN1, ELF2, DNAJB6, PRAMEF20, ADI1, RAB1A, HMGCS2, PLEK, CTF1, ANKRD1, MAT2A, SLC6A11, HSPA8, KCNA5, NPPB, JUP, KIF22, SCN5A,
KCNJ2, SELENBP1, MPG, RETNLB, NCK2, MIPEP, PXDN, FXYD1, PRAMEF12, OXSM, MYLIP, SIX5, GSDMA, HMX2, NOX4, KCNQ1, RAD51, BDH2, SLC6A8, NDUFAB1, RHAG, GALM, CDC34, AMBN, ETV3,
CCT5, KAT6A, PTP4A3, CACNA1G, STK11, TBX5, ATAD3C, HDAC5, SLC35E2B, EEF2, ATP5PO, PRKACB, SERPINA4, INTS11, ZBTB17, EXOC7, WRNIP1, SERPINB3, NKX2-5, DDX47, SMR3B, LINC00207, UBE2G2, MEF2D, SLC4A4,
MAN2A1, RFK, ITPR3, ST7, SND1, UBE2L3, SAMHD1, UGT8, PLAGL2, CCL24, KCNE1, JPH2, LIN9, BBX, ACTC1, SLC6A19, SYNRG, SNRK, BCO1, IRS1, NFE2L2, NBPF8, MAB21L2, PKP1, SUGP1,
MKRN1, CACNA1H, PCP4, SCAMP2, MDM2, TPI1, RIPK4, KCNMA1, HDAC1, KCNH2, FBXO7, RABAC1, HDAC4, GSX1, ENTPD8, MNT, KCNJ5, DNA2, CASR, RNASET2, UBE2A, NFATC4, MYOCD, TCERG1, CREB3L3,
MIB2, PI16, PHC2, HSP90B1, CEP104, PTMS, KCNC1, ZFYVE1, CANX, IGLV2-14, KCNJ8, RPS3, GLRX2, KHK, RAC2, PIK3CA, MRS2, MTCH2, WNT3, AGTR1, SIRPA, XPNPEP1, NASP, AIFM1, ISYNA1,
ABCC8, SMCP, RBBP7, NIT1, GNAQ, CDK2, NLN, HOXB5, PRKD1, NMT1, TAB1, DUT, GSK3B, CDC5L, OPA1, ANGPTL7, SEC13, GLG1, NUP214, SYPL2, AKNA, FEZF1, PARVA, BLVRA, KCNJ4,
NOTCH2NLA, NOTCH2, MAFF, ATP5MC2, ATP5MC1, HSPB2, OBSCN, APAF1, PRKAG2, MYC, CSTL1, NPW, UCK1, AKTIP, ZC3H12D, EIF4E, KCNE2, UCKL1, IRAK4, CLNS1A, SHKBP1, ZFR, NR3C2, TRPM4, F13B,
CHURC1, PPIF, STAB2, SQLE, GRK2, BECN1, ZNF629, ZNF763, ZNF501, KCNA6, RECQL4, WDHD1, ZNF569, KCNIP2, MESP1, TYRO3, UCK2, LEFTY1, CACNA1C, PRP4K, ZNF44, MYL12B, MAN2C1, JAK2, TLK1,
HRC, DFFA, PIWIL1, GSPT2, UBE2S, IL16, DIABLO, ITPR1, UTY, DSC3, HSD17B12, TEK, SOCS2, XPO5, MAPK7, ZNF436, SLC2A4RG, CTPS1, PLIN5, BCL6B, WDFY2, PRDM16, NPPC, ZFP62, STK4,
DCD, ADRA1D, AOX1, TRAPPC9, INPP1, ADCY6, RBP7, PKD1P6, KLF10, PRDX6, PDE4A, AKAP7, MAP4K5, GATA6, KCNJ3, TMEM51, KLF15, PPP3CB, LEFTY2, PRKD3, NDUFA1, MECOM, PLK4, RGS4, LRP4,
MAP3K5, NUDC, IRX4, SIN3A, ADRA1A, CNN1, COG7, AHNAK2, MAPK11, AKAP1, PAX3, TADA3, AMD1, AKT2, TTC1, CNOT1, ACAA1, ADK, EMD, TRIM72, CISH, PSMC6, SAR1A, TFG, SLC27A5,
PRM1, KCNE3, CCNA1, PCSK2, DNAJB1, KLF4, VEZF1, NTHL1, MYPN, SCD, EGR1, RAP2B, RAB1B, NRF1, ARF3, CYP2J2, HAX1, SLN, TBX20, PCDH18, BIRC3, SLC36A3, TBX18, FOXO3, MAPK1,
ZFPM2, ADIPOR1, ITGB1BP2, CENPV, BMP10, TAGLN, ATP2A3, NEBL, XIRP2, GATA5, STS, SCN1B, TMOD4, PDE4D, ABRA, WNT11, CORIN, SLC9A1, WWOX, EPHB4, RPTOR, STYX, DUX4L6, SMYD1, XPO1,
PAM, NAA50, PTPN1, DYRK1A, CACNB2, LRRC10, TMSB4X, ACE2, LDHAL6A, MYH3, MTA1, SARM1, PTPN3, RPL27A, HSF1, UBE2C, ATP6V0C, FREM1, PNPLA1, CHAF1A, PTPN11, ALDH2, RGS3, RAPGEF3, ATP13A1,
MYOM1, MARK2, CHMP1A, CDK9, ADRA1B, NAV1, DTYMK, FPGT, VTA1, PDX1, UCN2, YWHAB, PCDH17, PDE3A, CAMKK2, MARK3, GADD45B, FOXD3, PIK3CG, KCND2, APLNR, RNF6, IRS2, ROCK1P1, VDR,
DGKZ, AGRN, KCNAB1, FGF11, TBC1D4, ITPR2, KERA, EML2, SCARA3, CERS1, TRIM55, RPS6KA2, GYG1, EIF3H, PKD2, CLCN3, GMPPB, CASP2, FBXL15, PCDH7, SLC2A4, POPDC2, NBPF15, ULK1, MFN1,
PCDH9, AKAP13, POU2AF1, KCNMB1, HBEGF, RNMT, POPDC1, NPR3, GNA11, CCND2, TIMP4, ATG7, PDLIM3, PHB1, TBX3, ADIPOR2, MAPKAPK2, TBC1D1, KCNJ12, ALPK3, RGS5, CYP4A22, EPOR, FHL2, ELP2,
GDF15, UCHL3, STX4, FRAS1, ABCA12, CACNA1B, RHOA, CDK4, ANXA7, DNAJC7, ADH4, YY1, RPS6KA5, MIF, STN1, RBM20, GNA15, TCAP, HES3, PSMC3, ATG5, SLC27A1, CAVIN4, RNASE7, PAK1,
MAP2K3, MIA, UBE2H, TBX6, STAT1, ISCA2, CALML3, FBXL20, SERPINB10, XIAP, SGCB, GIMAP8, TRPC4, DUX4L8, KCND3, PROC, ACACB, MAP1LC3B, SF1, HCLS1, RAMP2, DLG1, SIRT3, THAP5, APOA2,
TAFAZZIN, RPA2, MECR, GRIK2, ADO, CA5B, FOXP2, ACLY, EPB42, PCDH10, PPP1CA, RAMP3, EPHX2, SLC10A1, NDUFB8, NPC1, EEF2K, TMEM43, KCNQ5, FSTL1, LBX1, PSD2, PIK3CB, ADRB3, CTNNA3,
BCL2L11, FUT9, ATP1B4, GJA4, PPP2CA, ECE1, ADD3, CHRNA1, SP1, KCNE5, MYL7, SMARCA4, NOX1, SSPN, TEAD4, PURB, ADM2, SNIP1, TXNIP, GJD3, MYH10, PPP1CB, RGS6, RAB43, ANXA6,
KCNK2, NYX, URI1, SEPTIN3, MYH11, MYL11, IRF4, HEXIM1, MYO5B, BIN1, KCNG2, GRK5, INPP5F, COX6B1, SPHK1, PKD1, NOBOX, CLCN2, MTMR14, SYNE1, PRKG1, SMYD2, TRPM7, TYK2, PPP1R1A,
KCNE4, CYBA, SIRT2, KCNQ4, CHRNE, CYP11B2, WAPL, TSKU, CCL22, RFC3, LGR4, CCNT1, KRTAP1-3, MYOZ2, IL17C, ERBB3, MAPK9, HDAC2, IGHMBP2, TRIM54, STXBP3, BMPR1A, CYBB, MAP2K7, ITGA7,
CYB5R5, RETN, TERF2, JAG2, SIRT6, PPP3CC, FGF13, ADD2, CLDN6, PPP2CB, NRAP, UFM1, PLCB1, KLF2, EGLN3, PPP5C, PPEF1, CACNA2D1, PNPLA2, VGLL4, CYB5R4, HSPB6, VAMP3, IL33, KDM1B,
BBC3, MARCKS, RRAD, CKMT2, JAK1, KCNB2, SCRT1, FNDC1, RPE65, HDAC7, AKIP1, RAE1, ORAI1, COX6A1, ERN1, VASP, SIRT7, PKN1, SBDS, UPRT, ROS1, PPP6C, PRDX3, CYB5R1, FERMT2,
PEBP1, ARRB1, THBS4, CYB5R2, DHRS7C, IKBKB, SRM, PSMA5, VEGFB, PPP1CC, PTPN12, ADORA3, ZP3, INSC, CYP4A11, RAPGEF4, CASP14, HAO2, ERCC1, HAO1, VPS29, CYP1A2, MIR21, THRA, CRNN,
DUOX2, ATP1B1, COL10A1, PLA2G6, DUOX1, TMEM182, AGTRAP, PTPRD, JARID2, TLE2, HES1, KCNN2, GJB3, ENTPD3, GPD1L, EIF4A3, MRTFA, CLCA4, S1PR2, FGF21, PRKCA, HES2, RPS12, MPZL2, S1PR3,
OBSL1, YY2, SRSF10, CREM, CLCA1, SGK1, GZMK, LIFR, MYBPH, POP4, F2R, FGF5, ABCA3, TFR2, WNT3A, CCND3, FBXO25, HCN3, TAL1, IGF2R, MRM1, CLCA2, CPT2, RPS6KA1, PNKD,
CRIP3, DSG3, TRPC5, SLC3A2, UMPS, RFC2, SRSF2, TBX2, FANCB, FGF16, JUND, CSTA, EDN3, WDR77, SCGB1D1, COPS8, RESP18, RHEB, HSPBP1, TBK1, P2RY2, PPP4C, FOXC1, LRRC39, PCM1,
XBP1, SIRT5, UBTF, BNIP3L, SLC38A2, USP22, ARSH, LMNB1, RNGTT, TCF21, NIPA1, SIK1, LNPEP, AMER1, MYMK, TMEM190, FADD, CKB, IRX5, SSR2, ATP2B4, PACSIN2, TNS1, GPIHBP1, STXBP4,
S1PR1, SLAMF9, CYP26B1, NFATC2, FNDC5, POPDC3, EIF2S1, ATF2, SKI, EEF1D, NAMPT, DERL3, IDE, THRB, PITX2, RO60, PRDM11, RAB10, PRDX5, RANGRF, WDR26, ANG, PCDH8, E2F1, ARF1,
CIB1, RGS16, FBXL22, MIR133B, MEOX2, RBM24, RPL22, AOC2, OR10J5, LRPAP1, APPL1, OR3A2, XIRP1, LMCD1, ATP5IF1, SAE1, RACK1, BCL2L10, SNN, NIN, ESRRA, SCN3B, SREBF1, ATF4, ASGR2,
NR0B1, FOXC2, EPO, ACP7, GABARAPL1, HSD17B6, INVS, CCL5, SOX17, CCN4, RNASE10, CCDC9B, HAPLN2, TFEB, SLCO1B3, AMPD3, ASGR1, HDAC3, CTNNA1, DYNC1I2, DEXI, BTK, DHPS, FOSB, IL13RA1,
HLF, ATP13A3, BCKDHB, TRIAP1, FAT2, ENO1, SLMAP, ABCC9, PTK2B, ZNF224, ERCC4, KRT4, RBM4, S100A7, YARS2, MYOZ3, SORBS2, GCFC2, CMKLR1, ECHS1, HOXC6, MEFV, VDAC1, MAL2, TXN2,
FYN, CDSN, M6PR, ENDOU, ODAD2, KRT17, PLD5, ADD1, CCDC27, ZFP14, UBE2N, DPP6, SDC4, SMTN, COL15A1, OSTC, CXCL11, SUV39H1, GIPC2, LIPE, BIRC2, RAB4A, FOSL1, SLC6A3, RIOX2,
FOXK1, GPX3, CPA4, PHB2, AGTR2, IL11, UNC45B, NKIRAS1, HSPA5, RNF31, OSM, PTOV1, MYH9, AADAT, TXNRD2, LRRC25, ZNF667, ATP6AP2, MX1, GCNT2, RNF13, DUSP6, POLDIP3, COPRS, SIMC1,
GSS, TXNL1, DGAT2L6, THOP1, LPCAT3, CDC25C, ROCK2, GCH1, KCNK3, PPP6R1, FOXG1, CSMD1, COX5B, UBE2D2, CPA2, OR10T2, MSRA, ZAN, TOMM20, ADSS2, BAG3, ANKRD22, FKBPL, PMP2, CLDN22,
LSM5, USP5, NR4A1, SLC29A1, SMPD2, DERL1, LCMT1, ADH1B, CNTN3, KLK7, ERF, HLA-DPA1, PGD, UTS2R, KLK1, CPT1A, E2F4, ENDOG, LGALS3BP, PROKR1, NYNRIN, PLA2G4A, CTNND1, SPPL2C, PTGER4,
ATP7A, RCAN2, DENND4C, FKBP3, RAD23B, PHLPP2, CDA, JDP2, CDKN1B, ASXL1, ANGPTL4, PTHLH, RPE, RTN1, WWP1, MYOF, ADAM12, BCL2L2, NNT, SNTB2, CSK, DCK, SHOX2, RBP1, PRLR,
PDLIM1, WNT2, CTH, PRSS12, WEE1, SERPINA3, CYP2D7, SFN, ADAM17, PPP1R11, PLCG1, TFB2M, UROS, LCMT2, RALA, CELF1, REL, PKP4, TMC6, TRIM21, C1QTNF6, CYP2D6, USP19, CSRP2, S1PR5,
TPO, PPP1R12C, MLNR, CCL19, RAPGEF1, PDGFC, IGLV1-50, C1QTNF9, SPTBN1, POLL, TUBB, MAP2K6, TNFSF11, IL13, KCNG1, HTRA2, IRX1, SERPINB5, PTPRS, IL18BP, TCF4, TJP2, ANXA2, LIMS2, KCTD6,
GPT2, TALDO1, RCC2, RHOQ, GPR17, UGT1A6, CAMK2D, ABO, SLCO1B1, AK5, DIPK2A, PSMB7, THRSP, SDR16C5, SH2D4A, CACNG7, EZH2, LIMS3, FSTL3, FSCN3, SUCLG1, LUZP6, RAD9A, ACOT1, YWHAH,
SLC45A2, GPBAR1, DAPK3, PXT1, AKAP10, MPV17, MAS1, FLCN, IFNA2, HOMER1, TXNDC9, BARX1, SLC51A, MT3, CXCR4, LEMD3, PLAUR, ACOT2, EGLN2, ADAMTS5, CPA1, MINK1, MYLK4, SELENOI, ARMC3,
CXCL16, CACNB1, CYP2C8, FSCN2, NANP, NR1H3, GATA2, NUCLEOLIN, CCNT2, ABCC3, SERHL, KCNB1, CCL20, HSPB7, PDE4B, FBXW10, S100A6, MSX1, ENPP3, RLN1, EHHADH, GBP3, CALU, RIPOR2, FOXA1,
SDS, MSMB, MAU2, HLCS, MRPL39, OSMR, BDKRB1, GINS3, SFRP2, DAXX, CYP2C19, ISX, VANGL2, PGLYRP1, PALLD, NGB, RASA1, CEBPD, TGFBR1, MTTP, MIRLET7A3, ITIH3, NEURL2, PDE1C, SGK3,
PIAS1, RXRA, CDK7, TRPM6, COL2A1, TNFRSF10B, FUCA1, CYB5R3, KCNG3, CITED4, MLXIPL, TOM1, CCL11, SLC30A1, HNF1A, HEXB, SLC29A4, E2F3, MKNK1, KYAT1, KRT10, CXCL13, ABRAXAS2, SPOCK1, OGA,
TMEM88, ACAT1, TYMP, NSG2, STX6, TFIP11, ACVR2B, CCNK, NCS1, MYO18B, SOD3, PPP1R3C, KLHDC2, TINF2, SLC8B1, CDC27, ERO1B, IGFN1, WNT5A, LGALS13, FGF4, COX6A2, CLPP, ECHDC2, OVCH1,
NPY5R, CREBBP, NINJ1, PLIN1, HNMT, PFAS, SSB, MAP4K3, LDHB, SLC39A6, JUNB, MRGPRX3, C4A, DKKL1, AQP9, NUF2, AQP7, PGM3, TRPV3, CFAP74, PANX2, CNST, CA8, AKAP9, VPS72,
SQSTM1, USF1, STC1, ANGPT2, CNIH2, HNRNPA1, NHLH1, H1-8, LINGO1, SCN2B, FOXM1, PLCH1, EPHA6, SLC49A4, EIF3C, PDLIM5, HSPB3, BCAT1, ACTG2, PSAP, SDF2, CSRNP3, GORASP1, LRIT3, PGM5,
ADAMTSL3, IGLL1, NAPA, PTPRM, HSPB1, NEDD4L, CYP2C9, DPP9, CCL27, NWD1, PTGFR, HSD11B1, CAMK1, GPC3, AXIN1, NETO1, DUSP5, EPAS1, CYP3A4, ID2, BCAT2, GPATCH8, VGF, HAVCR1, CALCB,
OR2D2, THBS2, RAB8A, MIR17, RASSF3, LARP6, RENBP, PLA2G10, PLCB2, PLA2G2A, TNRC6A, ATG4C, ASB15, DDAH1, FKBP1B, MIA2, MS4A8, ACOX1, CNTN6, CASZ1, ILF3, DNAJC5, PDCD4, MTG1, SLAMF8,
MYL9, VCP, NPFFR1, TICAM2, LIPF, CENPB, DOCK9, KCNK10, CDC37, RELA, PITX3, MBD1, SPTLC2, IFT74, KL, AKT3, F10, CD276, DDIT4, EPHA3, AFDN, ABCB4, CENPF, CD6, GCLC,
KCNK6, GATAD1, NAPG, HAPLN4, MIR22, GOLGA2, GSK3A, TPX2, IFT20, FKBP4, ACVR1B, ABCG1, DNASE2B, KIF18A, SFRP1, PTK2, PARM1, PRPF39, FGFRL1, SNED1, FER, NAPEPLD, ARHGEF12, PIK3C3, EWSR1,
NAP1L1, MSC, MRPS7, PINK1, STXBP5, CCL13, SELENOW, APTX, GRM8, DHRS2, ETFDH, AKAP5, TFE3, RANBP1, RCVRN, YOD1, MORF4, CSAD, P4HB, SSTR2, GLRA2, TAMALIN, ICAM2, SPAG4, MYL10,
APRT, ST13, IFT140, DLGAP2, ACADVL, FNDC3A, KRT77, ITGAE, MID1IP1, NEXN, ERBIN, RPL39L, SH3TC2, DUSP1, ALDOC, E2F5, DNAI2, WWC2, SLC29A2, KLK11, GAL3ST1, PLD1, ACSS3, CLIC2, CETP,
COL6A2, SIAE, PTCD2, SNRNP40, GRN, TPSG1, TNFRSF4, FGF17, NRSN1, CYP4B1, GTF2IRD2, RTN2, EXO1, STAG3, SNRPA, AHCY, FGF6, ECEL1, MINDY3, CAMK4, DPP8, EXT1, INCENP, BRCA2, SHC3,
ALDOB, KAT5, PYCR1, KCNA3, RPL32, STXBP1, NEO1, NAV2, FRG1, CBR1, FGF9, EHD3, IFT46, CRYBA1, MRI1, NLRP3, RAX, TLE1, GTF2I, SGCZ, FRMD3, GTF2H5, SLC2A11, HLX, MCL1,
AMT, CEL, ID3, DKK1, CDYL, ONECUT3, GALE, UGT1A3, XDH, FEZF2, E2F6, NMB, LAMA4, RGN, GPER1, FCGRT
